positive regulation of lipoprotein transport
Xenopus tropicalis, Gene Ontology annotations

Any process that activates or increases the rate or extent of lipoprotein transport.

Identifier: GO:0140077
Parent terms: is a positive regulation of protein transport; is a regulation of lipoprotein transport
Regulates: positively regulates lipoprotein transport
Aspect: biological process
Evidence codes: ISS sequence or structural similarity

Genes annotated directly (1):
- tmem97 (transmembrane protein 97): acts upstream of or within, ISS
